Organism: Homo sapiens
Source: Harmonizome dataset GO Biological Process Annotations 2025
Set type: biological process
Association: gene-biological process associations from curated gene annotations
Measurement: association by literature curation

Genes (532):
TREM2, TERF2, BNIPL, IRF1, SPEG, ADGRB1, ANXA6, CYP1B1, RPS6KA2, BMP7, COL18A1, HMGA2, CLDN3, ADAM22, SIRPG, SEMA4D, COPS8, CDKN3, SH2B3, BTG4, EI24, ADRA1A, TENT5C, NME1, NIBAN2,
RACK1, AKT3, PODXL, IFNLR1, CDC73, NAIF1, IP6K2, BMP10, ATP8A2, RTN4, SERTAD3, FABP7, SH3BP4, ALDH1A2, PROX1, CRYAB, ASTL, SPAM1, NLRP2B, REST, TGFBI, GSDME, TCHP, CSRP1, SOD2,
SFRP4, ENPP7, WWC1, SUV39H1, ACVR1B, PPP2R5C, NFKBIA, APP, MYH9, AZGP1, SCIN, ALOX15B, PINX1, KAT2B, SAV1, JAM2, PTEN, CLU, TOB2, ST18, TNS2, CTBP1, DACT2, BICRAL, INSM1,
ADORA3, BST2, ZNRF4, PEPD, TMEM109, HRAS, TIAL1, CRK, RBM5, KLF10, PODN, FUZ, PTPN14, FBP1, DCSTAMP, COL4A3, MMRN2, ADAM15, MYO16, MYOG, ESR2, NANOS3, MYL2, ATF5, POU4F2,
ETS1, PRDM11, CHD6, PLXND1, TP63, RNASE3, TNFRSF8, LPXN, BCL7B, TM7SF3, TGFB2, ITGAV, HPGD, DAB2IP, CD33, H2AC4, F2R, POTEF, TSC22D1, EMILIN1, WT1, IFIT3, BNIP3, TMEM98, PTHLH,
RB1CC1, NGF, CD164, TIGAR, VHL, TGFB1, TNF, RB1, TSC22D2, IAPP, GDF2, CGRRF1, P3H3, CDK5RAP1, EIF2AK2, GNG4, CCDC125, TENM1, FGFBP1, SMAD6, SFRP5, S100A11, SLURP1, MIA3, SKI,
SUZ12, NUPR2, TWIST1, WARS1, DACT3, CFH, PLXNB1, TFAP2A, TNFRSF21, DCBLD2, RBBP7, ANGPT1, KNG1, ING5, ADAMDEC1, ALOX5, DLL1, RIPOR2, HGS, BMP2, ATG13, NME6, CELF1, GATA3, ZP4,
APPL2, CLMN, CDPF1, THAP5, PRKRA, CHERP, CCL23, BLM, MSX1, SIPA1, DEFB118, RNF167, LMNA, GML, ADAMTS8, LDOC1, GPR15LG, PPP1R13B, MCIDAS, TES, ZNF503, SMYD2, TENT5B, TGFB3, FZR1,
ACTL6A, PHF14, BTG3, BNIP3L, CRLF3, UMOD, POU1F1, GMNN, CCM2, MAGI1, CDC6, HSPA1B, CDKN2B, YBX1, NUP62, WFS1, P3H2, PRAME, CYP27B1, TP53, TP53INP1, CEBPA, CAPRIN2, DUX4, THAP12,
TP53BP2, BCL7C, CNOT7, MAP2K1, OSGIN1, RBM38, SMARCC1, AVPR2, BCL6, TP53I13, ZC3H12D, BARD1, ZKSCAN3, HOXC9, SOX17, PLXNC1, CTBP2, DLL4, DNAJB2, MPP3, P3H1, BICRA, FOXP3, NEURL1, SIRT6,
BMP4, APOA1, ZBTB17, DPP8, DSCAM, MEN1, ING4, TMEM196, IL6, HYAL2, AMIGO2, CCL3L1, TP53I11, CDKN2D, ACTL6B, HOPX, PLXNB2, RBL1, FOXO4, VDR, ING1, ITGB3, FTH1, GPLD1, NOX4,
IL1A, HMGA1, PPT1, TXNIP, EREG, TFAP4, DRD2, PPM1D, MYOCD, NF2, RARG, FKTN, NPM1, DLG5, CCAR2, BTG1, VAMP8, INCA1, MDK, BMP8B, ITGA1, SPINT2, RERG, CDKN2A, ATG101,
PDE3B, HSPA1A, SEMA5A, KANK2, AREG, TP73, NACC2, EPHB2, BMP5, DRC4, ECRG4, BRCA1, NPR1, IGFBP3, RGCC, PTK2B, PBRM1, OSGIN2, ULK1, SMARCA4, ERBB3, CDKN2C, NUDT6, ITGB1BP1, LPCAT3,
INHBA, TESC, IRF6, ST7L, IGFBP6, ERBB4, FABP3, ZP3, WWC3, PSRC1, DDX3X, TSC2, TERT, CER1, CD200, DCUN1D3, MYC, CLSTN3, TFAP2B, DDAH1, PLAAT4, CIB1, CREB3L4, BRD9, LILRB1,
ENO1, PTPN2, CCN6, AQP11, RBBP4, SPOCK3, CLDN19, VAMP3, OPRM1, DIS3L2, PPARG, SIRT1, MAGI2, SLIT2, WNT9A, WNT1, NOTCH4, TGFB1I1, SPIN4, CBLL1, PDZD2, HNF1A, NTRK1, SCGB3A1, PTPRK,
RUNX3, RRP8, TBX5, PIM2, NR1H3, BECN1, TSPYL2, PSMC5, ANP32B, TACSTD2, EPHA4, GTPBP4, POU4F1, CTNNB1, ACVRL1, RNF41, TMEM127, NR4A1, ZNF268, CTTNBP2NL, DUSP12, GJA1, SPHK2, SFRP2, ADARB1,
TAF6, CDKN1B, TBX2, CXCL8, ADAMTS1, PPP1R9B, S100A9, ZBTB49, DNAJA3, SLIT3, HTRA2, ZNF777, NDRG3, CDH13, KLF11, SHH, TSC1, RAPGEF2, TOB1, ADAM10, WNK2, EIF2AK3, ABI1, UTP20, CDK10,
EEF1E1, CXCL1, FBLN1, SFRP1, PDS5B, JADE1, WWC2, IL10, CDKN2AIP, ZBTB7C, PROC, BCL7A, MT3, PRKD2, SINHCAF, CDT1, XPNPEP1, NMI, TMEM115, IFITM1, JAK2, MALSU1, SESN2, GLMN, IL1B,
RNF139, CTCF, WAS, FBXO5, SMARCA2, PAX2, DLC1, ARID2, BMPR2, ADGRG1, PLG, CCN3, CGREF1, LYN, HOXD10, PHB1, MINAR1, SST, SULT2B1, PML, PDPN, DPP9, CSNK2B, GMNC, PTPRJ,
IFI35, SYNGAP1, WFDC1, ENPP1, WDR6, CDA, PLPP1, STK11, SMAD2, FRMD5, RND1, SS18, CSRP3, SMAD4, VGLL4, DHRS2, IFNL1, SERTAD2, PTPN6, MECOM, BTG2, TBX1, PLXNB3, NCK2, THBS1,
IPO7, RHOB, SMAD3, NR1H2, AGTR2, IPO5, CBFA2T3, PTPRU, GPNMB, TMIGD3, FYRD1, CCDC85B, STRN, NPPB, MDM4, INHA, H2AC6, GPER1, SUSD2, IFNK, NUPR1, TP53TG5, NHERF1, CDK6, FABP6,
SMARCD1, IGFBP7, FRZB, ARHGDIG, NOTCH1, LOC102724652, SLC48A1

Gene list: negative regulation of cellular process
Any process that stops, prevents, or reduces the frequency, rate or extent of a cellular process, any of those that are carried out at the cellular level, but are not necessarily restricted to a single cell. For example, cell communication occurs among more than one cell, but occurs at the cellular level. (Gene Ontology, GO_0048523)
Link: http://amigo.geneontology.org/amigo/term/GO:0048523
